Organism: Danio rerio
Source: FishEnrichr library GO Biological Process 2018
Set type: genes annotated to a Gene Ontology biological process

Genes (10):
apoa4a, pnpla2, apoa1b, zgc:162608, apoea, pnpla3, apoa1a, apoeb, si:dkey-7f3, apoa4b

Gene list: triglyceride catabolic process (GO:0019433)
